putamen
Homo sapiens, Harmonizome dataset GeneRIF Biological Term Annotations

Subcortical nucleus of telencephalic , which together with the caudate nucleus, forms the striatum. The putamen lies lateral to the internal capsule and medial to the external medullary lamina, and is separated from the caudate nucleus by the fibers of the internal capsule for most of its length, except at its anterior portion. (Uber Anatomy Ontology, UBERON_0001874)

Set type: biological term
Association: gene-biological term associations from literature-supported statements describing functions of genes
Measurement: association by literature curation

Genes (23):
PRKCD CALB1 ADORA2A GAD2 PARK7 SLC6A4 SLC6A3 MTHFR GNG2 IL1B PRKN ALDH2 PINK1 COMT NTNG2 DRD2 SNCA CHRNA4 HRH4 YY1 GTPBP3 NTF3 APOE
